Organism: Gallus gallus
Source: Gene Ontology annotations
Aspect: biological process
Evidence codes: IBA biological aspect of ancestor; IEA electronic annotation; IMP mutant phenotype; ISA sequence alignment; ISS sequence or structural similarity; TAS traceable author statement

Genes annotated directly (9):
- CBLL1 (Cbl proto-oncogene like 1): involved in, ISS
- FGF1 (fibroblast growth factor 1): involved in, ISS
- TGFB3 (transforming growth factor beta 3): involved in, TAS PMID:17587820
- ATVR1 (serine/threonine-protein kinase receptor): involved in, IEA; ISA PMID:10885742
- PODXL (podocalyxin like): involved in, ISS
- LAMB1 (laminin subunit beta 1): involved in, IEA; ISS
- TGFBR2 (transforming growth factor beta receptor 2): involved in, TAS PMID:17587820; IMP PMID:8631497
- TBX20 (T-box 20): involved in, IMP (occurs in endocardial cushion) PMID:18353304
- VIL1 (villin 1): involved in, IEA; ISS

Genes annotated directly: involved in, IEA (95):
FERMT3, CEMIP, MYO1C, CEP43, IGF1R, CASS4, PRKCA, PDGFRB, ADRA2A, TRADD, GRB7, WNT5B, PDCD10, HGF, BMP2, SH3RF2, DDRGK1, CDC42, RHOC, EPHB2, NEDD9, CXCR4, TWIST1, CTSH, GPNMB,
CPNE3, FZD4, RAB40B, BCAR1, HAS2, LAMC2, ZNF703, PINK1, RACK1, ACTN4, RET, ADAM10, STAT3, UBE2I, SOD2, PIK3CD, RAP2A, LGR6, ADAM9, CASP8, PAK1, FGR, EGFR, GPER1, NOTCH1,
ITGA6, BMP4, A0A8V0ZVA9, MYLK, PPM1F, LOC101750560, ROCK2, EPHA2, ATM, EPHA4, HRAS, SUN2, COL1A1, CAV1, RLTPR, PECAM1, ITGAV, SMO, RIPOR1, HSPA5, THBS1, TRIM32, MAZ, HBEGF, ADAM17,
NTRK3, CARMIL1, EGF, SDCBP, LRRC15, INSR, FERMT2, MYOC, VEGFC, FAM107A, ROR2, ANGPTL3, HSPA8, FER, ITGB3, IGF1, DAB2, CDH5, EPHA1, SPRY2

Genes annotated directly: involved in, IBA (31):
SEMA3C, CX3CL1, PDGFD, CCL31, SEMA7A, SEMA6B, CCL29, CCLI8, SEMA4B, VEGFRKDRL, CSF1R, SEMA4G, SEMA3G, SEMA6D, FLT4, SEMA3E, SEMA5A, SEMA3A, CCLL33, SEMA6C, SEMA5B, SEMA3F, HOMER3, LOC107049953, PDGFC,
SEMA3DL, CCL30B, SEMA3D, PTK2, SEMA3B, KIT

Genes annotated directly: involved in, IBA; IEA (8):
- ARHGEF39 (rho guanine nucleotide exchange factor 39)
- CYR61 (cysteine rich angiogenic inducer 61)
- E1BRA4
- FLT1 (fms related receptor tyrosine kinase 1)
- KDR (kinase insert domain receptor)
- PTK2B (protein tyrosine kinase 2 beta)
- SACK1H (scaffolding CK1 anchoring protein H)
- SEMA4D (semaphorin 4D)

Further genes annotated to more specific terms (134):
EDN2, ADAM8, LGMN, MCU, VEGFA, KIF20B, FGFBP1, ITGB1, BAG4, PDGFB, THY1, PLK2, SOX9, JAM2, HIF1A, S100A11, FBXO5, A0A8V0XX09, LYVE1, NOS3, RELN, ZC3H12A, MTOR, FGF16, MMP9,
ATOH8, ABL1, ASCL2, PIK3CG, FGF10, AGT, JCAD, HDAC7, RAPGEF2, GPLD1, MSTN, NR4A3, SEMA6A, RHOJ, TEK, NCKAP1L, RIN2, IL12A, RAB11A, PTPRC, P2RX4, DAPK2, DMTN, BMPR2, TREM2,
ANO6, CCR2, ADAMTS1, SWAP70, FUT4, DNM1L, CAPN7, VIM, SHTN1, CCR5, XG, P4HB, BSG, ENPP2, AKT3, HSPB1, GAS6, HMOX1, PDCD6, FGF2, FN1, STK39, SMOC2, DOCK4, PIK3C2A,
NRP1, WNK1, EPB41L4B, ETS1, GREM1, CREB3L4, STK4, BMP7, PLA2G7, RAC1, ITGB1BP1, PRKCE, DDR2, TGFB2, SRC, PLCG1, TRPV4, MADCAM1, APP, CALR, ZNF609, MOSPD2, C1QBP, CRKL, FADD,
INFG, EDN3, FOXP1, PRKD1, IQSEC1, F7, DAB2IP, LGALS3, PLCG2, PLVAP, SRPX2, PGF, FGFR1, PLCG1L, ANGPT4, GATA3, S100A14, RREB1, DOCK8, HDAC9, DOCK7, DOCK5, SIRT1, GATA2, RIPOR2,
CD74, GPI, ATP5B, ARF6, CMKLR1, ANXA1, CD99, FERMT1, IGFBP5

GO term: positive regulation of cell migration
Any process that activates or increases the frequency, rate or extent of cell migration.
Identifier: GO:0030335
Synonyms: up regulation of cell migration; up-regulation of cell migration; upregulation of cell migration
Parent terms: is a regulation of cell migration; is a positive regulation of cell motility
Regulates: positively regulates cell migration
Child terms with annotated genes: positive regulation of leukocyte migration (52); positive regulation of endothelial cell migration (56); positive regulation of epithelial cell migration (27); positive regulation of fibroblast migration (6); positive regulation of smooth muscle cell migration (10); positive regulation of wound healing, spreading of epidermal cells (4); positive regulation of glial cell migration (2); positive regulation of substrate-dependent cell migration, cell attachment to substrate (3); positive regulation of cell chemotaxis to fibroblast growth factor (1); positive regulation of cardiac neural crest cell migration involved in outflow tract morphogenesis (3); positive regulation of mesenchymal stem cell migration (1); positive regulation of hematopoietic stem cell migration (1); positive regulation of metanephric mesenchymal cell migration (1); positive regulation of neuron migration (7)
